UDP-D-xylose biosynthetic process
Rattus norvegicus, Gene Ontology annotations

The chemical reactions and pathways resulting in the formation of UDP-D-xylose, uridinediphosphoxylose, a substance composed of xylose in glycosidic linkage with uridine diphosphate.

Identifier: GO:0033320
Synonyms: UDP-D-xylose anabolism; UDP-D-xylose biosynthesis; UDP-D-xylose formation; UDP-D-xylose synthesis
Parent terms: is a nucleotide-sugar biosynthetic process; is a UDP-D-xylose metabolic process
Aspect: biological process
Evidence codes: IEA electronic annotation; ISO sequence orthology

Genes annotated directly (1):
- Uxs1 (UDP-glucuronate decarboxylase 1): involved in, IEA; ISO
